premature menopause
Homo sapiens, Rat Genome Database disease ontology annotations

An ovarian dysfunction that is the loss of normal ovarian function before age 40.

Identifier: DOID:10787
Synonyms: menopause praecox
Parent terms: is a ovarian dysfunction
Child terms with annotated genes: Blepharophimosis Syndrome Type 1 (1)
Evidence codes: IAGP association of genotype and phenotype; ISO sequence orthology

Genes annotated directly (8):
- ABCA1 (ATP binding cassette subfamily A member 1): ISO PMID:24619822
- DNAH1 (dynein axonemal heavy chain 1): IAGP from ClinVar PMID:25741868
- FGF10 (fibroblast growth factor 10): treatment, ISO PMID:27679811
- HMGCR (3-hydroxy-3-methylglutaryl-CoA reductase): ISO PMID:24619822
- NEK8 (NIMA related kinase 8): IAGP from ClinVar PMID:23418306
- PEX6 (peroxisomal biogenesis factor 6): IAGP from ClinVar PMID:19877282
- POLG (DNA polymerase gamma, catalytic subunit): IAGP PMID:15351195
- RAD50 (RAD50 double strand break repair protein): IAGP from ClinVar PMID:16385572

Further genes annotated to more specific terms (1):
- FOXL2 (forkhead box L2)
